GO term: bacterial-type flagellum
Species: Escherichia coli K-12
Database: Gene Ontology annotations
Description: A motor complex composed of an extracellular helical protein filament coupled to a rotary motor embedded in the cell envelope.
Identifier: GO:0009288
Synonyms: flagellin-based flagellum
Parent terms: is a cell projection; is a membraneless organelle
Child terms with annotated genes: bacterial-type flagellum filament (1); bacterial-type flagellum hook (5); bacterial-type flagellum basal body (26)
Aspect: cellular component
Evidence codes: EXP inferred from experiment; IBA biological aspect of ancestor; IEA electronic annotation; IMP mutant phenotype; ISO sequence orthology; NAS non-traceable author statement

Genes annotated directly (22):
- fliJ (flagellar biosynthesis protein FliJ): located in, NAS PMID:31337100; IEA
- cheY (chemotaxis protein CheY): located in, NAS PMID:17050923
- fliQ (flagellar biosynthesis protein FliQ): located in, NAS PMID:31337100
- flgG (flagellar basal-body rod protein FlgG): is active in, IBA | located in, NAS PMID:29235079; IMP PMID:7007337; IEA
- flgC (flagellar basal-body rod protein FlgC): is active in, IBA | located in, NAS PMID:29235079; IMP PMID:7007337; IEA
- fliI (flagellar export ATPase FliI): located in, NAS PMID:31337100
- motA (motility protein A): located in, NAS PMID:26056313
- fliE (flagellar protein FliE): located in, NAS PMID:29235079; IEA
- fliN (flagellar motor switch protein FliN): located in, NAS PMID:17050923; NAS PMID:21673657; IEA
- flgE (flagellar hook protein FlgE): is active in, IBA | located in, IEA
- flhE (flagellar protein FlhE): located in, EXP PMID:22435757; IMP PMID:22435757; ISO PMID:22435757
- fliM (flagellar motor switch protein FliM): located in, NAS PMID:17050923; NAS PMID:21673657
- fliP (flagellar biosynthesis protein FliP): located in, NAS PMID:31337100
- fliH (flagellar biosynthesis protein FliH): located in, NAS PMID:31337100; IEA
- flgF (flagellar basal-body rod protein FlgF): is active in, IBA | located in, NAS PMID:29235079; IMP PMID:7007337; IEA
- motB (motility protein B): located in, NAS PMID:26056313
- fliO (flagellar biosynthesis protein FliO): located in, NAS PMID:31337100
- fliR (flagellar biosynthesis protein FliR): located in, NAS PMID:31337100
- flhA (flagellar biosynthesis protein FlhA): located in, NAS PMID:31337100
- flhB (flagellar biosynthesis protein FlhB): located in, NAS PMID:31337100
- flgB (flagellar basal-body rod protein FlgB): located in, NAS PMID:29235079; IMP PMID:7007337; IEA
- fliG (flagellar motor switch protein FliG): located in, NAS PMID:17050923; NAS PMID:21673657; IEA

Genes annotated directly: located in, IEA (5):
- flgK (flagellar hook-filament junction protein 1)
- flgL (flagellar hook-filament junction protein 2)
- fliC (flagellar filament structural protein)
- fliD (flagellar filament capping protein)
- cheZ (chemotaxis protein CheZ)

Complexes and other annotated entities (5):
- Flagellar basal-body rod complex: located in, NAS PMID:29235079
- Flagellar export complex: located in, NAS PMID:31337100
- Flagellar motor stator complex: located in, NAS PMID:26056313
- Flagellar Motor Switch Complex, CCW variant: located in, NAS PMID:21673657
- Flagellar Motor Switch Complex, CW variant: located in, NAS PMID:17050923

Further genes annotated to more specific terms (6):
flgH, flgI, fliF, fliK, fliL, ycgR
